Organism: Homo sapiens
Source: TransmiR v3, ChIP-seq

Level 1: binding at a predicted promoter (1):
- hsa-mir-12136

Level 2: binding at a promoter supported by high-throughput data (3):
hsa-mir-1302-4, hsa-mir-612, hsa-mir-937

Transcription factor: GLIS3 (GLIS family zinc finger 3)
